# serine-tRNA ligase activity

Organism: Schizosaccharomyces pombe
Source: Gene Ontology annotations
Aspect: molecular function
Evidence codes: IBA biological aspect of ancestor; IEA electronic annotation; ISS sequence or structural similarity

Catalysis of the reaction: ATP + L-serine + tRNA(Ser) = AMP + diphosphate + L-seryl-tRNA(Ser). Also catalyzes the formation of L-seryl-tRNA(Sec) from tRNA(Sec), the special tRNA for selenocysteine.

Genes annotated directly (2):
- dia4 (serine--tRNA (Ser) ligase): enables, IEA; ISS; IBA
- srs1 (serine--tRNA (Ser) ligase Srs1): enables, IEA; ISS; IBA

Identifier: GO:0004828
Synonyms: seryl-tRNA synthetase activity
Parent terms: is a aminoacyl-tRNA ligase activity
